omodysplasia 2
Xenopus laevis, Alliance of Genome Resources disease annotations

An omodysplasia that is characterized by shortened humeri, dislocated radial heads, shortened first metacarpals, craniofacial dysmorphism, and variable genitourinary anomalies and that has material basis in heterozygous mutation in the FZD2 gene on chromosome 17q21.

Identifier: DOID:0080845
Synonyms: FZD2-RELATED CONDITION; OMOD2; omodysplasia, autosomal dominant
Parent terms: is a autosomal dominant disease; is a omodysplasia; is a Facies
Evidence codes: IEA electronic annotation

Associated genes (2):
- fzd2.S (frizzled class receptor 2 S homeolog): implicated via orthology, IEA based on FZD2 (Hsa)
- fzd2.L (frizzled class receptor 2 L homeolog): implicated via orthology, IEA based on FZD2 (Hsa)
